Organism: Homo sapiens
Source: Rat Genome Database disease ontology annotations
Evidence codes: IAGP association of genotype and phenotype

Genes annotated directly (1):
- GC (GC vitamin D binding protein): susceptibility, IAGP PMID:25459678

Disease: blastomycosis
A primary systemic mycosis that results in a systemic fungal infection, has material basis in Blastomyces dermatitidis, transmitted by airborne spores and has symptom skin lesions, has symptom lung lesions and has symptom pleural thickening.
Identifier: DOID:12663
Synonyms: blastomyces dermatitidis Infection; blastomycoses; blastomycotic infection; Chicago disease; Gilchrist's Disease; Gilchrist Disease
Parent terms: is a primary systemic mycosis; is a dermatomycosis; is a Fungal Lung Diseases
